# PDK2 (pyruvate dehydrogenase kinase 2)

Organism: Homo sapiens
Source: KEA3, STRING.bind library
Content: physical partners from STRING

Interacting proteins (11):
DLAT, DLD, KCNH1, KCNH5, MAP3K4, PDHA1, PDHA2, PDHB, PDHX, PDK1, WDTC1
